Pathway: Chitin biosynthesis (CHIYBI)
Species: Drosophila melanogaster
Database: FlyBase metabolic pathways
Identifier: FBgg0002045
Parent terms: subgroup of Carbohydrate metabolism (CARMET)

Members (2):
- Chs2 (Chitin synthase 2)
- kkv (krotzkopf verkehrt)
